microRNA set: NONHSAG022995
Species: Homo sapiens
Database: miEAA, NPInter mature

microRNAs (2):
- hsa-miR-423-5p
- hsa-miR-744-3p
